GO Biological Process 2018
Organism: Saccharomyces cerevisiae
Source: YeastEnrichr
Each entry lists genes annotated to a Gene Ontology biological process.

positive regulation of metaphase/anaphase transition of cell cycle (GO:1902101): APC4, CDH1, APC11, APC5, CDC20
regulation of ubiquitin protein ligase activity (GO:1904666): CDH1, DOC1, BMH2, ACM1, BMH1, CDC20
regulation of intracellular signal transduction (GO:1902531): CLA4, STE20, TIP20, CDC60, SKM1
negative regulation of cytoskeleton organization (GO:0051494): AIM21, CDH1, TDA2, SWE1, BUD14, EFB1
regulation of transport (GO:0051049): RSP5, SKS1, BUD14, ALY1, KEL2, ALY2, KEL1
regulation of actin filament bundle assembly (GO:0032231): DMA1, DMA2, BUD14, KEL2, RHO4, KEL1, LAS17, EFB1
regulation of nucleotide-excision repair (GO:2000819): CTR9, LEO1, SPT4, RTF1, SPT5, CDC73, PAF1
microtubule polymerization or depolymerization (GO:0031109): CIN8, KIP3, BIM1, STU2, KIP2, KIP1
snRNA modification (GO:0040031): CBF5, PUS1, GAR1, PUS7, NOP10, NHP2
protein polymerization (GO:0051258): UFD4, HUL5, RAD5, STU2, MMS2, UBC13, KIP2
negative regulation of programmed cell death (GO:0043069): STM1, FYV10, DRE2, SNO1, BMH2, BMH1
regulation of protein complex disassembly (GO:0043244): GLE1, ITT1, ECM32, NAM7, TPA1, CAM1, EFB1
nucleotide-sugar biosynthetic process (GO:0009226): PCM1, PSA1, GNA1, PMI40, QRI1
negative regulation of meiosis I (GO:0110029): YCS4, ZIP1, SET2, YCG1, RPD3, MSH2, SMC2
disaccharide biosynthetic process (GO:0046351): TSL1, UGP1, TPS3, TPS2, TPS1, PGM2, PGM1
aromatic amino acid family biosynthetic process, prephenate pathway (GO:0009095): ARO9, TYR1, ARO7, ARO8, PHA2
alditol metabolic process (GO:0019400): GPD2, GPP1, GUT2, GUT1, GPP2, TCO89
organelle fusion (GO:0048284): FZO1, UGO1, MPS2, MPS3, MGM1, YTA12, AFG3, MDM30
cell septum assembly (GO:0090529): HOF1, CDC11, SHS1, DBF20, BNI4, MNN10, SPR28, RGL1
regulation of mRNA metabolic process (GO:1903311): WHI3, SPT6, DBF20, SPN1, SKY1
C4-dicarboxylate transport (GO:0015740): DIC1, ODC1, SFC1, ODC2, OAC1, AGC1
negative regulation of homeostatic process (GO:0032845): ASC1, TEN1, MTE1, PSY2, PPH3
polyol metabolic process (GO:0019751): IRE1, OPI10, INM1, INM2, VIP1
positive regulation of peptidyl-lysine acetylation (GO:2000758): HIR3, ASF1, FUN19, VPS75, SET1, SET2, ADA2, YOR338W
regulation of histone acetylation (GO:0035065): HIR3, ASF1, FUN19, VPS75, SET1, SET2, ADA2, YOR338W
biotin metabolic process (GO:0006768): BIO5, BIO4, BIO3, BIO2, ISA2, ISA1
peptidyl-diphthamide metabolic process (GO:0017182): DPH1, DPH2, KTI11, DPH5, DPH6, JJJ3, RRT2
regulation of cytoplasmic translational elongation (GO:1900247): DPH1, DPH2, KTI11, DPH5, DPH6, JJJ3, RRT2
macromolecule biosynthetic process (GO:0009059): RPL3, GTB1, EFT1, SUI1, EFT2, EFB1
maintenance of chromatin silencing (GO:0006344): NUP145, NUP84, NUP120, NUP133, NUP2
cation transmembrane transport (GO:0098655): HEM25, YMC1, MUP1, TPC1, MUP3
C-terminal protein amino acid modification (GO:0018410): ATG3, ATG4, ATG16, PPM1, ATG7, ATG5, STE14, ATG12
regulation of mitotic actomyosin contractile ring assembly (GO:1903499): RHO1, ROM1, REF2, TUS1, GLC7
positive regulation of cytokinesis, actomyosin contractile ring assembly (GO:2000433): RHO1, ROM1, REF2, TUS1, GLC7
formin-nucleated actin cable organization (GO:0110009): MSB3, MSB4, BNR1, SAC6, BNI1
parallel actin filament bundle assembly (GO:0030046): MSB3, MSB4, BNR1, SAC6, BNI1
negative regulation of cellular catabolic process (GO:0031330): RPH1, SPT10, IGD1, GTR1, TOR2, GTR2, PHO23, TOR1
cellular response to decreased oxygen levels (GO:0036294): FRD1, SNF7, UPC2, RIM101, IXR1
L-methionine salvage (GO:0071267): SAM4, ADI1, MDE1, MEU1, UTR4, MRI1
regulation of chromosome organization (GO:0033044): ISW1, SPO22, SET1, JHD2, CHD1
